Disease: Nephrogenic Diabetes Insipidus, Type I
Species: Homo sapiens
Database: DisGeNET, all sources
UMLS: C1563705
Class: Disease or Syndrome

Score 0.3 or more (3):
- AVPR2 (arginine vasopressin receptor 2)
- AQP2 (aquaporin 2)
- PRKCA (protein kinase C alpha)

Score 0.1 to 0.3 (1):
- AVP (arginine vasopressin)

Score below 0.1, mostly text-mined (20):
- ARHGAP4 (Rho GTPase activating protein 4)
- COX8A (cytochrome c oxidase subunit 8A)
- L1CAM (L1 cell adhesion molecule)
- SCT (secretin)
- VWF (von Willebrand factor)
- BIRC2 (baculoviral IAP repeat containing 2)
- ARHGAP1 (Rho GTPase activating protein 1)
- IGF1 (insulin like growth factor 1)
- OXTR (oxytocin receptor)
- PLAT (plasminogen activator, tissue type)
- PRKAA1 (protein kinase AMP-activated catalytic subunit alpha 1)
- PRKAA2 (protein kinase AMP-activated catalytic subunit alpha 2)
- PRKAB1 (protein kinase AMP-activated non-catalytic subunit beta 1)
- PTH (parathyroid hormone)
- SCTR (secretin receptor)
- ST14 (ST14 transmembrane serine protease matriptase)
- NAA10 (N-alpha-acetyltransferase 10, NatA catalytic subunit)
- ATP6AP2 (ATPase H+ transporting accessory protein 2)
- MAGED2 (MAGE family member D2)
- GPBAR1 (G protein-coupled bile acid receptor 1)
